GO term: snRNA export from nucleus
Species: Rattus norvegicus
Database: Gene Ontology annotations
Description: The directed movement of snRNA from the nucleus to the cytoplasm.
Identifier: GO:0006408
Synonyms: snRNA export from cell nucleus; snRNA export out of nucleus; snRNA transport from nucleus to cytoplasm; snRNA-nucleus export
Parent terms: is a RNA export from nucleus; is a snRNA transport
Aspect: biological process
Evidence codes: IBA biological aspect of ancestor; IEA electronic annotation; ISO sequence orthology; ISS sequence or structural similarity

Genes annotated directly (4):
- Ncbp1 (nuclear cap binding protein subunit 1): involved in, IEA; ISO
- Ncbp2 (nuclear cap binding protein subunit 2): involved in, ISS
- Ncbp3 (nuclear cap binding subunit 3): involved in, IEA; ISO
- Phax (phosphorylated adaptor for RNA export): acts upstream of or within, ISO | involved in, IEA; IBA
